Organism: Drosophila melanogaster
Source: Alliance of Genome Resources disease annotations
Evidence codes: IEA electronic annotation

Associated genes (18):
- nec (necrotic): implicated via orthology, IEA based on AGT (Hsa)
- Nos (Nitric oxide synthase): marker via orthology, IEA based on Nos2 (Rno), Nos3 (Rno)
- Octbeta2R (Octopamine beta2 receptor): implicated via orthology, IEA based on ADRB2 (Hsa), Adrb2 (Rno)
- Octbeta3R (Octopamine beta3 receptor): implicated via orthology, IEA based on ADRB2 (Hsa), Adrb2 (Rno)
- Spn27A (Serpin 27A): implicated via orthology, IEA based on AGT (Hsa)
- Spn28B (Serpin 28B): implicated via orthology, IEA based on AGT (Hsa)
- Spn28Da (Serpin 28Da): implicated via orthology, IEA based on AGT (Hsa)
- Spn28Db (Serpin 28Db): implicated via orthology, IEA based on AGT (Hsa)
- Spn28F (Serpin 28F): implicated via orthology, IEA based on AGT (Hsa)
- Spn31A (Serpin 31A): implicated via orthology, IEA based on AGT (Hsa)
- Spn38F (Serpin 38F): implicated via orthology, IEA based on AGT (Hsa)
- Spn42Dd (Serpin 42Dd): implicated via orthology, IEA based on AGT (Hsa)
- Spn43Aa (Serpin 43Aa): implicated via orthology, IEA based on AGT (Hsa)
- Spn47C (Serpin 47C): implicated via orthology, IEA based on AGT (Hsa)
- Spn53F (Serpin 53F): implicated via orthology, IEA based on AGT (Hsa)
- Spn55B (Serpin 55B): implicated via orthology, IEA based on AGT (Hsa)
- Spn88Ea (Serpin 88Ea): implicated via orthology, IEA based on AGT (Hsa)
- Spn88Eb (Serpin 88Eb): implicated via orthology, IEA based on AGT (Hsa)

Disease: pulmonary edema
A respiratory failure that is characterized by the accumulation of fluid in the lung tissues causing disturbance of the gas exchange that may lead to respiratory failure.
Identifier: DOID:11396
Synonyms: Pulmonary Edemas; Wet Lung; Wet Lungs
Parent terms: is a respiratory failure
